Regulator: mmu-miR-200c-5p
Species: Mus musculus
Database: RegNetwork

Targets (13):
- Cmas (cytidine monophospho-N-acetylneuraminic acid synthetase)
- Col2a1 (collagen, type II, alpha 1)
- Dedd (death effector domain-containing)
- Kcnab3 (potassium voltage-gated channel, shaker-related subfamily, beta member 3)
- Kcnf1 (potassium voltage-gated channel, subfamily F, member 1)
- Myh10 (myosin, heavy polypeptide 10, non-muscle)
- Myt1l (myelin transcription factor 1-like)
- Pak3 (p21 (RAC1) activated kinase 3)
- Pcdh17 (protocadherin 17)
- Pcdh8 (protocadherin 8)
- Serpinb7 (serine (or cysteine) peptidase inhibitor, clade B, member 7)
- Slc38a2 (solute carrier family 38, member 2)
- Spata1 (spermatogenesis associated 1)
